endoderm development (GO:0007492)
Caenorhabditis elegans, WormEnrichr library GO Biological Process AutoRIF

Set type: genes linked to the term through PubMed papers that mention both

Genes (47):
abi-1, bar-1, daf-16, dsl-3, egl-27, elt-2, elt-4, elt-7, end-1, end-3, fbxb-3, frk-1, ges-1, gex-2, gex-3, gsk-3, ins-7, let-526, lin-12, lin-23, lin-40, med-1, mex-5, mex-6, osm-11,
pal-1, pha-4, plp-1, pop-1, pos-1, rba-1, ref-1, rict-1, sem-5, set-16, sgk-1, skn-1, spt-16, sptf-3, swsn-7, sys-1, unc-32, unc-37, unc-53, unc-54, wrm-1, wve-1
